GO term: magnesium ion transmembrane transporter activity
Species: Aspergillus nidulans FGSC A4
Database: Gene Ontology annotations
Description: Enables the transfer of magnesium (Mg) ions from one side of a membrane to the other.
Identifier: GO:0015095
Parent terms: is a metal ion transmembrane transporter activity
Aspect: molecular function
Evidence codes: IBA biological aspect of ancestor; IEA electronic annotation

Genes annotated directly (5):
- ANIA_02218 (DUF803 domain membrane protein): enables, IEA
- ANIA_00924 (DUF803 domain membrane protein): enables, IEA
- ANIA_07826 (CorA family magnesium transporter): enables, IBA
- ANIA_00042 (putative CorA family metal ion transporter): enables, IBA
- ANIA_06299 (DUF803 domain membrane protein): enables, IEA

Genes annotated directly: enables, IBA; IEA (6):
ANIA_06940, ANIA_11138, ANIA_11107, ANIA_05856, ANIA_06690, ANIA_03231
